Organism: Mus musculus
Source: miEAA, miRPathDB GO Biological process mature

microRNAs (2):
- mmu-miR-186-5p
- mmu-miR-142a-5p

microRNA set: positive regulation of epithelial cell migration
